ZNF766 (zinc finger protein 766)
Homo sapiens, ChEA3 tissue library, urinary

Content: genes co-expressed with the factor in samples of this tissue

Co-expressed genes (300):
ZNF445, CA5A, TRIM73, CHST12, OPA3, ORAI2, PLA2G2C, AP006285.1, AP006285.2, ZBTB8A, ZBTB25, METTL2B, EIF3EP2, GEMIN6, FCAR, GMEB1, SPRYD4, HMGB1P39, ZNF382, PMCHL1, RP11-266I3.1, NOL9, PSPN, AC009967.3, STKLD1,
AL360294.1, PRR27, DNAJC5B, ZNF713, TMEM192, STMND1, RP5-859M6.1, RP11-34P1.1, IZUMO1, GABPB2, AMD1P4, AC010287.1, GATD1, SLC35E3, C17orf75, TRAPPC2, IL40, MILR1, ART3, RP11-1016B18.1, DZANK1, GFI1B, RP11-229P13.2, TRIM72, UBE2Q2P2,
KRT8P29, AP1M1, SPATA31C1, ZNF419, HSCB, RPP14, IDO2, ST3GAL2, HEATR9, DUSP28, RP11-449H3.1, GPN2, SCAND2P, TSPAN10, ZNF70, MORN3, TLCD2, AC111200.2, DAPK2, SETDB2, TSLIG3C, GCNA, ZDHHC24, RP11-333E13.4, YIPF4,
ZNF383, ING5, TSLIG1, RPS6P20, ZNF557, ARHGAP42P5, FAM177A1, XXBAC-BCX105G6.12, NPAP1P3, PLCXD1, RSPH10B2, FLJ42102, CYB561A3, RP11-286N22.8, GPR12, SPATA21, MTPAP, FUT2BP, PEX26, LY6G5C, ANKLE2, MDM4, PDILT, MYL10, COX6B2,
MTND4P30, TNFRSF9, PCBD2, RP11-648O15.1, MPIG6B, AC005176.2, BCAS4, NBR2, SLC5A5, RP11-1348G14.1, RP11-444E17.6, LRIG2, AGO3, COG8, RP11-820K3.3, P2RX5-TAX1BP3, TMC1, TRPC5, RPL30P11, TCEANC, MED28, FBXL20, GTF2IP11, TBXA2R, VENTXP4,
EXOSC6, AC068044.1, ZNF90P3, PRAM1, RPL7AP65, AC105339.1, BPIFB5P, HEMK1, AC110926.4, LY6G5B, IZUMO2, NRDE2, FTLP10, RP13-130D24.1, ZNF7, ARHGAP42P4, DEPDC4, HINFP, LAT2, KCNJ14, PANO1, LINC02210, YWHAQP5, ZNF136, AKR1D1,
SLC36A3, TAF8, IRGQ, ARL5C, C2orf80, FANCD2OS, AACS, TYW5, FAM227A, AL353898.1, NT5DC3, SPACA7, NOTO, PRXL2C, C5AR2, AC074019.2, CABP4, ZNF599, VHLL, ZNF829, OR1AB1P, C15orf40, NUP210L, ADGRD2, RP11-9E13.4,
HMGB1P8, TAS2R3, SH2D3A, TMEM68, KLK10, DRC8, C9orf85, RP1-296G17.3, PSMD9, CATSPERD, IAPP, WDR31, ZNF101, PBOV1, BEND2, MTND2P12, VTI1A, CRX, C1orf167, FBXO43, HIF1AN, LRRC36, AC092933.4, ZBTB8B, VTI1BP4,
ESCO1, RP11-347J14.4, ZNF789, RP11-606M12.1, FAM131A, ZNF891, PNLIPP1, RSPH3, DAND5, RP5-961K14.2, TRMT10B, RP11-570L14.1, ZNF431, CLVS1, HAMP, ISLR2, MDS2, NSRP1, CCL16, ARPIN, BTBD18, EFCAB11, ZNF483, EPN1, RAD51D,
SPRED3, NANOG, FAM221A, SSU72, ZNF674, CCDC38, ABCB9, GP6, TRAPPC5, CA6, RILPL1, BRDT, ZIM3, TMPRSS7, WDR73, PLA2G4C, RBM23, PRKN, PTGES3L, DPPA2P2, AC073551.1, MPV17L, DFFB, CSF2RA, MTND1P10,
RP11-77H9.1, TTLL10, SNRPD1, TM2D1, CTRC, RPS6KA5, LBHD1, DNAAF1, ASB18, TRUB2, ETF1P2, AP5S1, TSPAN31, RP11-791G16.2, CEP19, ITGB1BP2, SWSAP1, PCSK7, DMC1, TVP23C, SAR1B, TBC1D27P, A1BG, NCBP3, CTD-2245F17.3,
RP11-270M14.1, ZNF716, AC016712.1, LRRD1, RPS27L, HSH2D, SLC19A4P, RPL10AP1, NKAP, HMGB3P21, DDX43P1, EMC3-AS1, IL12RB1, TERB2, BTBD10P2, AL354828.2, TOR1AIP2, RP11-483G21.3, GTF2IRD2, PRDX3P2, PSMG4, PAAF1, ITGA2B, PSMD10P2, FBXO27
